Organism: Homo sapiens
Source: miEAA, NPInter precursor

microRNAs (2):
- hsa-mir-196a-2
- hsa-mir-98

microRNA set: CTC-523E23.8
